Organism: Homo sapiens
Source: Probes & Drugs

Targets (6):
- CHRNA3 (cholinergic receptor nicotinic alpha 3 subunit): biochemical pActivity 9.46
- CHRNA7 (cholinergic receptor nicotinic alpha 7 subunit): cellular pActivity 4.01
- CHRNB4 (cholinergic receptor nicotinic beta 4 subunit): biochemical pActivity 8.44
- CHRNA4 (cholinergic receptor nicotinic alpha 4 subunit): biochemical pActivity 8.44
- CHRNB2 (cholinergic receptor nicotinic beta 2 subunit): biochemical pActivity 9.46
- CHRNA2 (cholinergic receptor nicotinic alpha 2 subunit): biochemical pActivity 10.18

Compound: FURAFYLLINE
